3-isopropylmalate dehydratase activity
Arabidopsis thaliana, Gene Ontology annotations

Catalysis of the reaction: (2R,3S)-3-isopropylmalate = (2S)-2-isopropylmalate.

Identifier: GO:0003861
Parent terms: is a hydro-lyase activity
Aspect: molecular function
Evidence codes: EXP inferred from experiment; IBA biological aspect of ancestor; IDA direct assay; IEA electronic annotation

Genes annotated directly (4):
- IIL1 (isopropyl malate isomerase large subunit 1): enables, EXP PMID:19597944; IEA
- IPMI2 (isopropylmalate isomerase 2): enables, IDA PMID:20663849; IEA; IBA
- IPMI1 (isopropylmalate isomerase 1): enables, IDA PMID:20663849; IEA; IBA
- AT2G43090 (Aconitase/3-isopropylmalate dehydratase protein): enables, EXP PMID:19597944; IDA PMID:20663849; IEA; IBA
